Organism: Homo sapiens
Source: Harmonizome dataset GO Biological Process Annotations
Set type: biological process
Association: gene-biological process associations from curated gene annotations
Measurement: association by literature curation

Genes (17):
- RAB33B (RAB33B, member RAS oncogene family)
- RGPD3 (RANBP2 like and GRIP domain containing 3)
- GOLGA4 (golgin A4)
- RAB6A (RAB6A, member RAS oncogene family)
- RGPD4 (RANBP2 like and GRIP domain containing 4)
- SYS1 (SYS1 golgi trafficking protein)
- GCC2 (GRIP and coiled-coil domain containing 2)
- RGPD1 (RANBP2 like and GRIP domain containing 1)
- RGPD2 (RANBP2 like and GRIP domain containing 2)
- RGPD8 (RANBP2 like and GRIP domain containing 8)
- GCC1 (GRIP and coiled-coil domain containing 1)
- SORL1 (sortilin related receptor 1)
- TRIP11 (thyroid hormone receptor interactor 11)
- PACS1 (phosphofurin acidic cluster sorting protein 1)
- GOLGA1 (golgin A1)
- COG3 (component of oligomeric golgi complex 3)
- OPTN (optineurin)

Gene list: retrograde transport, vesicle recycling within golgi
The retrograde movement of substances within the Golgi, mediated by COP I vesicles. Cis-Golgi vesicles are constantly moving forward through the Golgi stack by cisternal progression, eventually becoming trans-Golgi vesicles. They then selectively transport membrane and luminal proteins from the trans- to the medial-Golgi while leaving others behind in the trans-Golgi cisternae; similarly, they selectively move proteins from the medial- to the cis-Golgi. (Gene Ontology, GO_0000301)
Link: http://amigo.geneontology.org/amigo/term/GO:0000301
